immune dysregulation-polyendocrinopathy-enteropathy-X-linked syndrome
Mus musculus, Rat Genome Database disease ontology annotations

An autoimmune disease that is characterized by onset in infancy of refractory diarrhea, endocrinopathies, type 1 diabetes mellitus, and dermatitis that has material basis in X-linked recessive mutation in the forkhead box P3 (FOXP3) gene on chromosome Xp11.

Identifier: DOID:0090110
Synonyms: autoimmune enteropathy type 1; autoimmunity-immunodeficiency syndrome, X-linked; Diabetes Mellitus, Congenital Insulin-Dependent, with Fatal Secretory Diarrhea; Diarrhea, Polyendocrinopathy, Fatal Infection Syndrome, X-Linked; DMSD; Enteropathy, Autoimmune, with Hemolytic Anemia and Polyendocrinopathy
Parent terms: is a secretory diarrhea; is a X-linked recessive disease; is a syndrome; is a autoimmune disease; is a type 1 diabetes mellitus
Evidence codes: IAGP association of genotype and phenotype; ISO sequence orthology

Genes annotated directly (2):
- Dock8 (dedicator of cytokinesis 8): ISO PMID:29058101
- Foxp3 (forkhead box P3): IAGP from MouseDO; ISO from OMIM; ISO from ClinVar PMID:11120765; 2 more
